# site of double-strand break

Organism: Homo sapiens
Source: Harmonizome dataset COMPARTMENTS Curated Protein Localization Evidence Scores
Set type: cellular component
Association: protein-cellular component associations by integrating evidence from manual literature curation
Measurement: association by literature curation

A region of a chromosome at which a DNA double-strand break has occurred. DNA damage signaling and repair proteins accumulate at the lesion to respond to the damage and repair the DNA to form a continuous DNA helix. (Gene Ontology, GO_0035861)

Genes (15):
NBN, SMARCAD1, PARP3, SMARCAL1, RNF168, RNF169, APLF, MRE11, ATF2, RNF8, VCP, RAD50, H2AX, PHF1, ESCO2
